Organism: Sus scrofa
Source: Gene Ontology annotations
Aspect: molecular function
Evidence codes: IBA biological aspect of ancestor; IEA electronic annotation

Genes annotated directly (1):
- AASDHPPT (aminoadipate-semialdehyde dehydrogenase-phosphopantetheinyl transferase): enables, IEA; IBA

GO term: holo-[acyl-carrier-protein] synthase activity
Catalysis of the reaction: CoA + substrate-serine = adenosine 3',5'-bisphosphate + substrate-serine-4'-phosphopantetheine. The transfer of the 4'-phosphopantetheine (Ppant) co-factor from coenzyme A to the hydroxyl side chain of the serine residue of acyl- or peptidyl-carrier protein (ACP or PCP) to convert them from the apo to the holo form.
Identifier: GO:0008897
Synonyms: 4'-phosphopantetheinyltransferase activity; alpha-aminoadipate reductase phosphopantetheinyl transferase activity; phosphopantetheinyltransferase activity
Parent terms: is a phosphotransferase activity, for other substituted phosphate groups
